phosphopentomutase activity
Saccharomyces cerevisiae S288C, Gene Ontology annotations

Catalysis of the reaction: D-ribose 1-phosphate = D-ribose 5-phosphate. Also converts 2-deoxy-alpha-D-ribose 1-phosphate into 2-deoxy-D-ribose 5-phosphate.

Identifier: GO:0008973
Parent terms: is a intramolecular phosphotransferase activity
Aspect: molecular function
Evidence codes: IBA biological aspect of ancestor; IDA direct assay; IEA electronic annotation; IMP mutant phenotype

Genes annotated directly (1):
- PRM15 (phosphoribomutase PRM15): enables, IDA PMID:23103740; IMP PMID:23103740; IMP PMID:23670538; IEA; 1 more
